Organism: Homo sapiens
Source: miEAA, miRWalk GO mature

microRNAs (245):
hsa-miR-101-3p, hsa-miR-326, hsa-let-7c-3p, hsa-miR-449c-5p, hsa-miR-1260b, hsa-miR-421, hsa-miR-532-3p, hsa-miR-1180-3p, hsa-miR-874-3p, hsa-miR-133a-3p, hsa-miR-1268a, hsa-miR-106b-3p, hsa-miR-671-5p, hsa-miR-455-3p, hsa-miR-30a-3p, hsa-miR-95-3p, hsa-miR-519a-3p, hsa-miR-486-5p, hsa-miR-151a-5p, hsa-miR-130a-3p, hsa-miR-365a-3p, hsa-let-7a-5p, hsa-miR-152-3p, hsa-miR-4324, hsa-miR-215-5p,
hsa-miR-28-5p, hsa-miR-221-5p, hsa-miR-222-3p, hsa-miR-1225-5p, hsa-miR-429, hsa-miR-18b-5p, hsa-miR-1-3p, hsa-let-7e, hsa-miR-20b-5p, hsa-miR-125a-3p, hsa-miR-145-5p, hsa-miR-223-3p, hsa-miR-155-5p, hsa-miR-203a-3p, hsa-miR-320b, hsa-miR-32-5p, hsa-miR-140-5p, hsa-miR-128-3p, hsa-miR-182-3p, hsa-let-7c-5p, hsa-miR-3200-3p, hsa-miR-425-5p, hsa-miR-20a-5p, hsa-miR-298, hsa-let-7i-5p,
hsa-miR-124-3p, hsa-miR-375-3p, hsa-miR-296-3p, hsa-miR-205-5p, hsa-miR-3619-5p, hsa-miR-302b-3p, hsa-miR-197-3p, hsa-miR-24-3p, hsa-miR-1301-3p, hsa-miR-877-5p, hsa-mir-31, hsa-miR-200b-3p, hsa-miR-141-3p, hsa-miR-137-3p, hsa-miR-16-5p, hsa-miR-9-5p, hsa-miR-374b-5p, hsa-miR-181b-5p, hsa-miR-200c-3p, hsa-miR-146a-5p, hsa-miR-1224-3p, hsa-miR-361-3p, hsa-miR-122-5p, hsa-let-7e-5p, hsa-miR-212-3p,
hsa-miR-941, hsa-miR-942-5p, hsa-miR-29c-3p, hsa-miR-93-3p, hsa-miR-194-5p, hsa-miR-186-5p, hsa-miR-10b-5p, hsa-let-7b-5p, hsa-miR-23b-3p, hsa-miR-320a-3p, hsa-miR-31-5p, hsa-miR-17-3p, hsa-miR-505-3p, hsa-miR-125b-5p, hsa-miR-142-3p, hsa-miR-769-3p, hsa-miR-99b-3p, hsa-miR-362-5p, hsa-miR-19b-1-5p, hsa-miR-129-5p, hsa-miR-224-5p, hsa-miR-328-3p, hsa-miR-98-5p, hsa-miR-940, hsa-miR-1914-5p,
hsa-miR-361-5p, hsa-miR-214-3p, hsa-miR-200a-3p, hsa-miR-99a-5p, hsa-miR-217-5p, hsa-miR-615-3p, hsa-miR-138-5p, hsa-miR-625-5p, hsa-miR-340-5p, hsa-miR-92a-3p, hsa-miR-26b-3p, hsa-miR-562, hsa-miR-25-3p, hsa-miR-484, hsa-miR-516a-5p, hsa-miR-30c-5p, hsa-miR-423-3p, hsa-miR-516a-3p, hsa-miR-423-5p, hsa-miR-483-5p, hsa-miR-22-3p, hsa-miR-1227-3p, hsa-miR-103a-3p, hsa-miR-148b-3p, hsa-let-7d,
hsa-miR-342-3p, hsa-miR-503-5p, hsa-miR-191-5p, hsa-miR-210-3p, hsa-miR-106a-5p, hsa-miR-199a-3p, hsa-miR-877-3p, hsa-miR-146b-5p, hsa-miR-106b-5p, hsa-miR-301a-3p, hsa-miR-92a-1-5p, hsa-miR-345-5p, hsa-let-7f-5p, hsa-miR-196a-5p, hsa-miR-1303, hsa-miR-548b-3p, hsa-miR-500a-5p, hsa-miR-671-3p, hsa-miR-181a-3p, hsa-miR-30c-2-3p, hsa-miR-520c-3p, hsa-miR-424-5p, hsa-miR-520e-3p, hsa-miR-744-5p, hsa-miR-27a-3p,
hsa-miR-935, hsa-miR-519d-3p, hsa-miR-132-3p, hsa-let-7d-5p, hsa-miR-1226-3p, hsa-miR-130b-5p, hsa-miR-520b-3p, hsa-miR-196b-5p, hsa-miR-21-5p, hsa-miR-483-3p, hsa-miR-769-5p, hsa-miR-330-5p, hsa-miR-183-5p, hsa-miR-15a-5p, hsa-miR-377-3p, hsa-miR-17-5p, hsa-miR-3620-3p, hsa-miR-373-3p, hsa-miR-2110, hsa-miR-454-3p, hsa-miR-181a-5p, hsa-miR-335-5p, hsa-miR-33b-5p, hsa-miR-18a-5p, hsa-miR-135b-5p,
hsa-miR-100-5p, hsa-miR-221-3p, hsa-miR-7-5p, hsa-miR-652-3p, hsa-miR-134-5p, hsa-miR-28-3p, hsa-miR-92b-3p, hsa-miR-26b-5p, hsa-miR-151a-3p, hsa-miR-218-5p, hsa-miR-34a-5p, hsa-miR-320c, hsa-miR-107, hsa-miR-27b-3p, hsa-miR-143-3p, hsa-miR-193b-3p, hsa-miR-378a-5p, hsa-miR-192-5p, hsa-miR-30d-5p, hsa-miR-30e-5p, hsa-miR-19a-3p, hsa-miR-590-3p, hsa-miR-33a-5p, hsa-miR-29a-3p, hsa-miR-708-5p,
hsa-miR-181d-5p, hsa-miR-433-3p, hsa-miR-99b-5p, hsa-miR-26a-5p, hsa-miR-206, hsa-miR-182-5p, hsa-miR-10a-5p, hsa-miR-29b-3p, hsa-miR-490-3p, hsa-miR-451a, hsa-miR-339-5p, hsa-miR-96-5p, hsa-miR-497-5p, hsa-miR-1229-3p, hsa-miR-195-5p, hsa-miR-378a-3p, hsa-miR-302c-3p, hsa-miR-185-5p, hsa-miR-99a-3p, hsa-miR-149-5p, hsa-miR-324-3p, hsa-miR-184, hsa-miR-15b-5p, hsa-miR-204-5p, hsa-miR-193a-3p,
hsa-miR-758-3p, hsa-miR-93-5p, hsa-miR-324-5p, hsa-miR-19b-3p, hsa-miR-130b-3p, hsa-miR-346, hsa-miR-331-3p, hsa-miR-23a-3p, hsa-miR-30a-5p, hsa-miR-766-3p, hsa-miR-532-5p, hsa-miR-3691-5p, hsa-miR-760, hsa-miR-125a-5p, hsa-miR-18a-3p, hsa-miR-603, hsa-miR-148a-3p, hsa-miR-338-3p, hsa-miR-1296-5p, hsa-miR-30b-5p

microRNA set: GO0005794 golgi apparatus
